Organism: Schizosaccharomyces pombe
Source: PomBase single-locus phenotype annotations

Genes whose perturbation gives this phenotype (4):
- gad8 (serine/threonine protein kinase (AGC family) Gad8): gad8delta (deletion, Other) PMID:23703609
- htb1 (histone H2B Htb1): htb1-G52D (amino_acid_mutation, Not assayed or wild type, reporter gene assay) PMID:38718864; htb1-P102L (amino_acid_mutation, Not assayed or wild type, reporter gene assay) PMID:38718864
- ste20 (target of rapamycin complex 2 subunit ste20): ste20delta (deletion, Other) PMID:23703609
- tor1 (TORC2 serine/threonine protein kinase Tor1): tor1delta (deletion, Other) PMID:23703609

Further genes annotated to more specific terms (10):
- rad54 (DNA repair protein)
- dsk1 (SR protein-specific kinase Dsk1)
- rad52 (DNA recombination mediator Rad52 (previously Rad22))
- rad51 (RecA family recombinase RAD51)
- rad50 (DNA repair protein Rad50)
- rlp1 (RecA family ATPase Rlp1)
- csk1 (cyclin-dependent kinase-activating kinase Csk1)
- pmt3 (small ubiquitin-like modifier pmt3)
- xlf1 (XRCC4-like factor xlf1)
- mre11 (Mre11 nuclease)

Phenotype: decreased DNA recombination during vegetative growth
A cellular process phenotype observed in the vegetative growth phase of the life cycle in which the occurrence of DNA recombination is decreased.
Identifier: FYPO:0002340
Synonyms: decreased DNA recombination frequency during vegetative growth; decreased recombination during vegetative growth; reduced DNA recombination during vegetative growth
Parent terms: is a abnormal DNA recombination during vegetative growth; is a decreased DNA recombination
Child terms with annotated genes: decreased mitotic recombination (10)
